gga-miR-1691
Gallus gallus, miRDB v6.0

Method: targets predicted by MirTarget, scored from 50 to 100; a score above 80 is most likely real

Predicted targets, score 80 to 90 (111):
AADAT, AKAP17A, ALDH1L2, ALMS1, ARFIP1, ASPA, BMPR1B, C18orf32, C1orf174, C2orf50, C5orf24, CA5A, CCDC173, CCDC28A, CCKAR, CENPQ, CHMP6, CIB3, CPEB1, CSMD2, CSPG4B, DHCR7, DNAJC11, DPH5, EIF6,
FBXL2, FGL1A, FIG4, FOS, GLI3, GUCY1A2, HIRA, HPS5, HTT, IMMT, IQCE, ITGB1, JAKMIP2, KIAA2013, KLHL21, KMT5B, LOC100857744, LOC101747995, LOC422106, LOC429785, LOC776018, LYRM9, MBNL3, METTL25, MPND,
MRAS, NCOA3, NCOA4, NIPA1, NOBOX, NOL8, NOX4, NRCAM, OSBPL6, OTOA, OTOF, P2RX7, P2RY14, PAK2, PAPOLB, PAPPA, PDPK1, PHF20L1, PIAS1, PICALM, PPTC7, PRICKLE1, PRPF4B, PTBP1, PTPN22,
RAB3C, RAB43, RAD51B, RALGAPB, RAPGEF2, RNF111, RNF44, RTCB, SCN2A, SETMAR, SLC1A6, SLC9A7, SPHKAP, SPIN1L, SPOPL, SSBP2, ST3GAL1, ST3GAL6, STON1, TCF12, TFDP2, TMEM167A, TMEM169, TMEM255A, TMEM35A,
TMEM65, TMTC4, TRMU, UACA, USP6, UTS2R, ZC3H6, ZDHHC12, ZFYVE27, ZMAT3, ZNF518A

Predicted targets, score 90 to 100 (42):
- AP4S1 (adaptor related protein complex 4 sigma 1 subunit)
- ATF1 (activating transcription factor 1)
- BBS5 (Bardet-Biedl syndrome 5)
- C19orf12A (C19orf12 ortholog A)
- CDYL (chromodomain Y-like)
- CLEC16A (C-type lectin domain family 16 member A)
- DLEC1 (deleted in lung and esophageal cancer 1)
- EGR1 (early growth response 1)
- EYA4 (EYA transcriptional coactivator and phosphatase 4)
- GALNT16 (polypeptide N-acetylgalactosaminyltransferase 16)
- HHLA2 (HHLA2 member of B7 family)
- IGDCC4 (immunoglobulin superfamily DCC subclass member 4)
- KCNA6 (potassium voltage-gated channel subfamily A member 6)
- KLF3 (Kruppel-like factor 3 (basic))
- LOC100859230 (putative cation exchanger C521.04c-like)
- LOC425623 (uncharacterized LOC425623)
- MOGAT1 (monoacylglycerol O-acyltransferase 1)
- MTR (5-methyltetrahydrofolate-homocysteine methyltransferase)
- NDUFB9 (NADH:ubiquinone oxidoreductase subunit B9)
- NUFIP1 (NUFIP1, FMR1 interacting protein 1)
- PNISR (PNN interacting serine and arginine rich protein)
- PPP1R3B (protein phosphatase 1 regulatory subunit 3B)
- PSD3 (pleckstrin and Sec7 domain containing 3)
- PTPRO (protein tyrosine phosphatase, receptor type O)
- RAB18 (RAB18, member RAS oncogene family)
- RBPJ (recombination signal binding protein for immunoglobulin kappa J region)
- RETREG1 (reticulophagy regulator 1)
- RWDD2A (RWD domain containing 2A)
- SASS6 (SAS-6 centriolar assembly protein)
- SLC1A3 (solute carrier family 1 member 3)
- SLC7A6OS (solute carrier family 7 member 6 opposite strand)
- SMNDC1 (survival motor neuron domain containing 1)
- SMURF2 (SMAD specific E3 ubiquitin protein ligase 2)
- SOX5 (SRY-box 5)
- SYTL5 (synaptotagmin like 5)
- TAF9 (TATA-box binding protein associated factor 9)
- TMEM184C (transmembrane protein 184C)
- TSHZ3 (teashirt zinc finger homeobox 3)
- VMA21 (VMA21 vacuolar H+-ATPase homolog (S. cerevisiae))
- ZDHHC15 (zinc finger DHHC-type containing 15)
- ZNF385D (zinc finger protein 385D)
- ZNF652 (zinc finger protein 652)

Transcript models since retired from RefSeq, score 80 or more (163):
XM_004935734 XM_004935737 XM_004935738 XM_004935857 XM_004936202 XM_004937090 XM_004937093 XM_004937096 XM_004939667 XM_004945303 XM_004946673 XM_004946741 XM_004948746 XM_004949717 XM_004949718 XM_004949720 XM_015275283 XM_015276006 XM_015276152 XM_015277437 XM_015278009 XM_015278010 XM_015278011 XM_015278173 XM_015278174
XM_015278175 XM_015278176 XM_015278177 XM_015278178 XM_015278179 XM_015278245 XM_015278246 XM_015278247 XM_015278248 XM_015278249 XM_015278253 XM_015278254 XM_015278255 XM_015278277 XM_015278278 XM_015278746 XM_015280086 XM_015280202 XM_015280228 XM_015280371 XM_015280515 XM_015280580 XM_015280683 XM_015280706 XM_015280734
XM_015280738 XM_015280741 XM_015280742 XM_015280746 XM_015280850 XM_015281260 XM_015281412 XM_015281556 XM_015281557 XM_015281561 XM_015281720 XM_015281860 XM_015282445 XM_015282469 XM_015282470 XM_015283110 XM_015283320 XM_015283324 XM_015283334 XM_015283743 XM_015284016 XM_015284022 XM_015284023 XM_015284024 XM_015284025
XM_015284027 XM_015284028 XM_015284029 XM_015284030 XM_015284031 XM_015284032 XM_015284033 XM_015284034 XM_015284035 XM_015284037 XM_015284038 XM_015284039 XM_015284040 XM_015284041 XM_015284042 XM_015284043 XM_015284110 XM_015284111 XM_015284113 XM_015284512 XM_015285198 XM_015285200 XM_015285202 XM_015285204 XM_015285205
XM_015285206 XM_015285321 XM_015285322 XM_015285323 XM_015285324 XM_015285325 XM_015285326 XM_015285327 XM_015285328 XM_015285377 XM_015286823 XM_015288597 XM_015289631 XM_015289633 XM_015289634 XM_015289635 XM_015289693 XM_015289776 XM_015290204 XM_015290218 XM_015290225 XM_015290375 XM_015291737 XM_015292124 XM_015292281
XM_015292286 XM_015292292 XM_015292387 XM_015292692 XM_015292693 XM_015294047 XM_015294559 XM_015294560 XM_015294561 XM_015295640 XM_015295641 XM_015295642 XM_015295643 XM_015295645 XM_015295646 XM_015295647 XM_015295674 XM_015295676 XM_015295701 XM_015295703 XM_015295708 XM_015295716 XM_015295729 XM_015295740 XM_015295845
XM_015295846 XM_015296996 XM_015299726 XM_015300196 XM_015300197 XM_015300449 XM_414166 XM_415853 XM_417224 XM_419735 XM_421038 XM_425221 XM_428938
